GO term: regulation of Wnt signaling pathway
Species: Sus scrofa
Database: Gene Ontology annotations
Description: Any process that modulates the frequency, rate or extent of the activity of the Wnt signal transduction pathway.
Identifier: GO:0030111
Synonyms: regulation of frizzled signaling pathway; regulation of frizzled signalling pathway; regulation of Wnt receptor signaling pathway; regulation of Wnt receptor signalling pathway; regulation of Wnt-activated signaling pathway
Parent terms: is a regulation of signal transduction
Regulates: regulates Wnt signaling pathway
Child terms with annotated genes: positive regulation of Wnt signaling pathway (88); negative regulation of Wnt signaling pathway (102); regulation of canonical Wnt signaling pathway (156); regulation of non-canonical Wnt signaling pathway (12)
Aspect: biological process
Evidence codes: IBA biological aspect of ancestor; IEA electronic annotation

Genes annotated directly (2):
- GSKIP (GSK3B interacting protein): involved in, IBA; IEA
- MDFIC (MyoD family inhibitor domain containing): involved in, IBA; IEA

Genes annotated directly: involved in, IEA (4):
- SFRP2 (secreted frizzled related protein 2)
- DCDC2 (doublecortin domain containing 2)
- ITGA3 (integrin subunit alpha 3)
- TMEM237 (transmembrane protein 237)

Genes annotated directly: involved in, IBA (4):
ANKRD6 MDFI MDFIC2 STK11

Further genes annotated to more specific terms (188):
SDHAF2, SCEL, PTPRU, DISC1, GPC3, TNKS2, CSNK1G1, BAMBI, TLE5, LRP4, CCAR2, TBL1XR1, FZD7, LRRK2, PTK7, COL1A1, FERMT1, DKK3, TRABD2B, LATS1, ALPK2, APC, NFKB1, ADNP, C14H12orf43,
GPC5, MAD2L2, INVS, RACK1, NOTUM, TLE3, CSNK1G3, PPM1B, NXN, WNT3A, VCP, USP47, CCNYL1, PTPRO, TERT, CTNND2, MESP1, LIMD1, WNT3, TMEM88, CDH3, ZRANB1, RSPO3, STK4, APOE,
TMEM198, APC2, NKD1, CHD8, SFRP5, PPP2R3A, RSPO2, SNAI2, SFRP4, SULF1, SMARCA4, FRMD8, OTULIN, AXIN1, CRBN, DDX3X, DKK4, KREMEN1, DAB2IP, ATP6AP2, TMEM131L, PLEKHA4, FRAT1, PSEN1, TLE7,
PRICKLE1, AMFR, EGF, CCN4, CTNNB1, USP34, NKD2, FZD6, SOSTDC1, SOX4, EGR1, TLE4, SULF2, TNKS, TPBG, SOX9, NLK, FRZB, DKK2, JRK, CAPRIN2, ZNRF3, EMD, LRRK1, SFRP1,
JADE1, AMER2, GRB10, WNT5A, RNF14, LYPD6, CSNK1D, CSNK1G2, USP8, OTUD5, XIAP, TMEM198B, UBR5, GNAQ, HIC1, SOX30, PPM1N, RNF220, APCDD1, USP46, DKKL1, DAPK3, LGR6, CDON, DAB2,
TMEM278, NPHP3, DKK1, LOC102166225, RNF43, GLI3, CDC73, LATS2, SHISA2, DRAXIN, SPIN4, PPP2CA, TLE1, WWTR1, NRARP, SOX17, RSPO1, DACT3, BTRC, RECK, CTNNBIP1, DACT1, WWOX, BMP2, GSK3A,
FAM53B, SOST, LGR4, LZTS2, NFATC4, MDK, RNF215, FZD9, MESD, CCDC134, ATP6V1C2, TLR2, WNT11, WDR48, TGFB1, HHEX, AXIN2, TLE2, AMER1, KANK1, CYLD, PPM1A, DEPDC1B, RSPO4, GREM1,
TRPM4, WNK1, GID8, APCDD1L, SOX10, CCDC88C, TMEM170B, CSNK1E, TCF7L2, MCC, ADGRA2, TMEM132A, STK3
